egg laying serotonin resistant
Caenorhabditis elegans, WormBase phenotype annotations

Animals are not induced to lay eggs in reponse to exogenous serotonin. Serotonin stimulates egg-laying in C. elegans.

Identifier: WBPhenotype:0001068
Parent terms: is a serotonin resistant; is a egg laying serotonin variant

Genes whose perturbation gives this phenotype (57):
- ser-1 (G-protein coupled receptors family 1 profile domain-containing protein): (allele) WBPaper00028370; (RNAi) WBPaper00028762; (RNAi) WBPaper00028900
- unc-93 (Putative potassium channel regulatory protein unc-93): (allele) WBPaper00002305
- egl-2 (Potassium voltage-gated channel protein eag): (allele) WBPaper00000635
- sdc-1 (C2H2-type domain-containing protein;Zinc finger protein sdc-1): (allele) WBPaper00000635
- egl-15 (Myoblast growth factor receptor egl-15;receptor protein-tyrosine kinase): (allele) WBPaper00000635
- exp-3: (allele) WBPaper00002305
- exp-2 (BTB domain-containing protein): (allele) WBPaper00002305
- egl-4 (cGMP-dependent protein kinase;cGMP-dependent protein kinase egl-4): (allele) WBPaper00000635
- egl-21 (Carboxypeptidase E): (allele) WBPaper00000635
- her-1 (Protein her-1): (allele) WBPaper00000635
- srf-9: (allele) WBPaper00001576
- C05D2.11 (ncRNA): (allele) WBPaper00000635
- egl-30 (Guanine nucleotide-binding protein subunit alpha): (allele) WBPaper00000635
- unc-43 (Calcium/calmodulin-dependent protein kinase II association-domain domain-containing protein;Calcium/calmodulin-dependent protein kinase type II): (allele) WBPaper00002305
- srf-8: (allele) WBPaper00001576
- sup-10 (Putative potassium channel regulatory protein sup-10): (allele) WBPaper00002305
- egl-9 (Hypoxia-inducible factor prolyl hydroxylase): (allele) WBPaper00000635
- egl-33: (allele) WBPaper00000635
- egl-11: (allele) WBPaper00000635
- unc-58 (Potassium channel domain-containing protein;Uncoordinated protein 58): (allele) WBPaper00002305
- egl-20 (Protein Wnt): (allele) WBPaper00000635
- egl-19 (Voltage-dependent L-type calcium channel subunit alpha): (allele) WBPaper00000635
- egl-27 (Egg-laying defective protein 27;GATA-type domain-containing protein): (allele) WBPaper00000635
- unc-53 (Adapter protein unc-53;Calponin-homology (CH) domain-containing protein): (allele) WBPaper00000635
- tax-6 (Serine/threonine-protein phosphatase 2B catalytic subunit): (allele) WBPaper00031862
- unc-103 (Cyclic nucleotide-binding domain-containing protein;Potassium voltage-gated channel unc-103): (allele) WBPaper00002305
- srf-4: (allele) WBPaper00001576
- sup-9 (Two pore potassium channel protein sup-9): (allele) WBPaper00002305
- egl-36 (Potassium voltage-gated channel protein egl-36): (allele) WBPaper00000635
- egl-12: (allele) WBPaper00000635
- egl-14: (allele) WBPaper00000635
- lin-7 (Protein lin-7 homolog): (allele) WBPaper00000635
- egl-23 (Potassium channel domain-containing protein): (allele) WBPaper00000635
- cnb-1 (EF-hand domain-containing protein;Protein phosphatase 2B regulatory subunit cnb-1): (allele) WBPaper00031862
- egl-37: (allele) WBPaper00000635
- nmgp-1 (Neuronal Membrane GlycoProtein): (allele) WBPaper00062210; (RNAi) WBPaper00062210
- scpl-1 (CTD small phosphatase-like protein 1): (RNAi) WBPaper00031595
- egl-31: (allele) WBPaper00000635
- egl-26 (Egg-laying defective protein 26): (allele) WBPaper00000635
- egl-38 (Paired box protein 5 homolog): (allele) WBPaper00000635
- sem-3: (allele) WB:WBVar00090234
- egl-34: (allele) WBPaper00000635
- lin-29 (C2H2-type domain-containing protein;Zinc finger transcription factor lin-29): (allele) WBPaper00000635
- mpz-1 (PDZ domain-containing protein): (RNAi) WBPaper00028370
- egl-28: (allele) WBPaper00000635
- cnp-3 (Calcineurin-interacting protein 3): (allele) WBPaper00031862
- egl-13 (HMG box domain-containing protein;Transcription factor egl-13): (allele) WBPaper00000635
- daf-4 (Cell surface receptor daf-4;Serine/threonine-protein kinase receptor;receptor protein serine/threonine kinase): (allele) WBPaper00000635
- unc-85 (putative histone chaperone asf-1): (allele) WBPaper00000635
- egl-17 (uncharacterized protein): (allele) WBPaper00000635
- egl-8 (1-phosphatidylinositol 4,5-bisphosphate phosphodiesterase;1-phosphatidylinositol 4,5-bisphosphate phosphodiesterase beta egl-8;Phosphoinositide phospholipase C): (allele) WBPaper00000635
- egl-24: (allele) WBPaper00000635
- unc-59 (Septin): (allele) WBPaper00000635
- unc-54 (Myosin-4): (allele) WBPaper00000635
- egl-32: (allele) WBPaper00000635
- paqr-2 (Adiponectin receptor protein): (allele) WBPaper00000635
- egl-6 (G-protein coupled receptors family 1 profile domain-containing protein): (allele) WBPaper00000635
